Organism: Homo sapiens
Source: miEAA, NPInter mature

microRNAs (30):
hsa-miR-3064-3p hsa-miR-377-3p hsa-miR-3139 hsa-miR-378b hsa-miR-1249-3p hsa-miR-328-3p hsa-miR-151a-3p hsa-miR-6504-3p hsa-miR-125a-3p hsa-miR-378a-5p hsa-miR-362-5p hsa-miR-874-3p hsa-miR-125b-5p hsa-miR-151b hsa-miR-28-3p hsa-miR-378c hsa-miR-424-5p hsa-miR-378f hsa-miR-195-3p hsa-miR-490-3p hsa-miR-331-3p hsa-miR-15b-5p hsa-miR-497-3p hsa-miR-378d hsa-miR-149-3p
hsa-miR-760 hsa-miR-16-1-3p hsa-miR-329-3p hsa-miR-378e hsa-miR-708-3p

microRNA set: NONHSAG039631
